Germinal center B cell, Nasopharynx, Nasopharyngeal Cancer
Homo sapiens, CellMarker 2.0

Cell Ontology: CL:0000844
Papers: Single-cell transcriptomics reveals regulators underlying immune cell diversity and immune subtypes associated with prognosis in nasopharyngeal carcinoma. Cell research 2020 (PMID 32686767)
Tissue: Nasopharynx
Condition: Nasopharyngeal Cancer

Marker genes (23):
- ACTG1 (actin gamma 1): experiment (PMID 32686767)
- BCL7A (BAF chromatin remodeling complex subunit BCL7A): experiment (PMID 32686767)
- DAAM1 (dishevelled associated activator of morphogenesis 1): experiment (PMID 32686767)
- EZR (ezrin): experiment (PMID 32686767)
- GAPDH (glyceraldehyde-3-phosphate dehydrogenase): experiment (PMID 32686767)
- HMCES (5-hydroxymethylcytosine binding, ES cell specific): experiment (PMID 32686767)
- HMGA1 (high mobility group AT-hook 1): experiment (PMID 32686767)
- HMGN1 (high mobility group nucleosome binding domain 1): experiment (PMID 32686767)
- HMGN2 (high mobility group nucleosomal binding domain 2): experiment (PMID 32686767)
- IRAG2 (inositol 1,4,5-triphosphate receptor associated 2): reported as LRMP; experiment (PMID 32686767)
- LPP (LIM domain containing preferred translocation partner in lipoma): experiment (PMID 32686767)
- MARCKSL1 (MARCKS like 1): experiment (PMID 32686767)
- NEIL1 (nei like DNA glycosylase 1): experiment (PMID 32686767)
- PTTG1 (PTTG1 regulator of sister chromatid separation, securin): experiment (PMID 32686767)
- RFTN1 (raftlin, lipid raft linker 1): experiment (PMID 32686767)
- RGS13 (regulator of G protein signaling 13): experiment (PMID 32686767)
- SERF2 (small EDRK-rich factor 2): experiment (PMID 32686767)
- SERPINA9 (serpin family A member 9): experiment (PMID 32686767)
- SNX29P2 (sorting nexin 29 pseudogene 2): experiment (PMID 32686767)
- SUGCT (succinyl-CoA:glutarate-CoA transferase): experiment (PMID 32686767)
- SYNE2 (spectrin repeat containing nuclear envelope protein 2): experiment (PMID 32686767)
- TCL1A (TCL1 family AKT coactivator A): experiment (PMID 32686767)
- UCP2 (uncoupling protein 2): experiment (PMID 32686767)
